Gene list: YBX2
Species: Homo sapiens
Database: Harmonizome dataset Pathway Commons Protein-Protein Interactions
Description: Y box binding protein 2. This gene encodes a nucleic acid binding protein which is highly expressed in germ cells. The encoded protein binds to a Y-box element in the promoters of certain genes but also binds to mRNA transcribed from these genes. Pseudogenes for this gene are located on chromosome 10 and 15. [provided by RefSeq, Feb 2012] (NCBI Entrez Gene Database, 51087)
Link: http://www.ncbi.nlm.nih.gov/gene/51087
Set type: interacting protein
Association: protein-protein associations from low-throughput or high-throughput protein-protein interaction data
Measurement: association by data aggregation

Genes (168):
PICALM, IGSF8, PES1, WDR36, TTC27, HDAC11, MLF2, CHEK1, SON, MYCBP2, AKAP8, MCCC2, CEBPZ, YLPM1, DNM2, MDN1, PRKDC, DNAJB2, SMC1A, SLC25A42, H1-10, PPAN, NUP133, AGPS, PTCD3,
HSD17B12, SNW1, PABPN1, SEC31B, ZC3HAV1, SUGT1, LIN28B, DKC1, EBNA1BP2, NUP153, YBX3, DDX27, ZFR, ETV5, DDX21, RCN1, GEMIN2, C1QBP, POLR2A, DDX28, UBR5, CAD, ATG2B, NDUFA10, PSMC6,
OBI1, KHSRP, SMC3, WDR74, ILF3, PRPF6, IKZF1, RB1, RBM28, THRAP3, UTP6, SSB, WDR33, BDH1, TAB1, ACIN1, MAIP1, USP10, BCLAF1, SNRPB, PPP6R3, UTP4, SEC16A, ADNP, MSH6,
FARS2, PML, YBX1, PDCD11, TFIP11, CALU, HEATR1, PHIP, GCFC2, RBM34, DNAJA1, NUP93, GCN1, KDM1A, DHX9, LGSN, LYAR, DICER1, LRRC59, SRRM2, CCDC180, SYNCRIP, SRP14, BAG2, NOP2,
RUNX1, RBM14, DDX20, STAU1, RCOR2, RCN2, BAZ1B, PPP6R1, AKAP8L, NOP56, HUWE1, MCM3, CPT1A, DNAJA2, DNTTIP2, IK, WRNIP1, DNAJB11, RBM12B-AS1, IGF2BP3, XAB2, HJURP, ZMYM2, CCT3, GEMIN4,
KRT8, APOB, TTF2, POLR2B, NUP98, ATP2A3, SLC25A1, RBM22, HHIP, SF3A1, TAB3, PAXBP1, DHX30, DNAJB6, SF3B2, SMN2, LSM3, SMC4, H3C2, RBMXL2, SNRNP200, DNAJA3, STAG1, PNN, ERLIN2,
HNRNPR, ZNF326, SERBP1, UTP18, RRP12, ILF2, CLPB, NUP85, RIF1, SEPSECS, ATAD2, UTP14A, AIFM1, ICAM1, CCT4, EIF4A1, SYNE2, UBC
